Organism: Canis lupus familiaris
Source: Gene Ontology annotations
Aspect: molecular function
Evidence codes: IEA electronic annotation

Genes annotated directly (1):
- CSF2 (colony stimulating factor 2): enables, IEA

GO term: granulocyte macrophage colony-stimulating factor receptor binding
Binding to a granulocyte macrophage colony-stimulating factor receptor.
Identifier: GO:0005129
Synonyms: GM-CSF receptor binding; granulocyte macrophage colony stimulating factor receptor binding
Parent terms: is a cytokine receptor binding; is a growth factor receptor binding
